# PRDM16 (PR/SET domain 16)

Organism: Homo sapiens
Source: ChEA3, ARCHS4 co-expression library
Content: the 300 genes whose expression follows the factor's most closely across public RNA-seq samples

Co-expressed genes (300):
IL17RD, FOXG1, ZIC4, DLK1, RPS15AP38, BOC, CDH20, GLI3, SOX1, LHX2, FZD3, RPL17P25, RPL13, FEZF2, RSPO1, CRB2, BTBD17, HES4, WNT7B, SDK2, POU3F3, TTYH1, ZIC1, FAM227A, COL4A6,
HNRNPA1P40, FAM181B, RPS15AP11, EMX2, SOX3, EFS, GPR173, RPL36AP39, EFNB1, KRT18P10, RPL27AP8, VAX1, RPL36AP43, ZSCAN18, RPS27P25, HES5, LEMD1, MPDZ, ISY1-RAB43, IFT22, RACK1, HSPA8P17, HSD11B1L, RNFT2, LENG9,
PLEKHG4B, CDH4, GTF2IRD2, MAB21L3, CCNB3P1, WDR1, ZNF677, CPT1C, CDO1, RPS27P14, RPL17P37, GDF11, TMSB15A, DYNLT2B, DDAH2, ZFHX4, RILPL1, COL4A5, RPSAP73, REEP2, ZBTB8B, ZDHHC5, GJD2, RPL7P7, CDON,
RIPPLY3, ZNF713, FUT9, SOX2, SPRY1, RPS3AP47, DPY19L3, CCDC74A, LCTL, C1QTNF8, CDH2, LINC02210, ZNF521, PGM5P2, SCUBE1, FEZF1, ZNF618, SRGAP3, NOP9, LRRC59, GUSBP2, OR4R2P, NFATC4, RPS15AP12, TCTN1,
DALRD3, TENM4, DPYSL4, PLEKHD1, MPPED2, RPL13P2, SP8, TMEM105, RPL17P1, WSB1, FZD8, TRPM3, SPATA17, SPINK9, ZNF793, CATSPERG, ZNF26, TRIM73, MAGED4B, TLN1, TUT4, OR5M7P, RBM22P2, POM121L10P, ZFP14,
TMEM266, RAB36, H3P6, CA5A, TCTN2, RPLP0P2, UBE2Q2P2, CFAP74, LUC7L, NACAD, GSTM3P2, RPS16P9, ACTR2, KIR3DX1, TRIM25, FAM120A, NIPSNAP1, KCNN3, ATP1A4, CCDC8, RPL34P1, GTF2IP7, STK3, ANO8, DCDC1,
DNAJC18, TSLIG3C, TCF23, NINL, CCDC40, OTX2, SMOC1, MAGED4, ADGRD2, IQGAP1, MAP6, REC8, ZNF674, MMAB, LIM2, RAB35, DYDC1, SANBR, NDN, SPIRE2, ZBTB7B, SALL2, ISLR2, CENPV, PCDHB1,
UPF1, PAX7, MEX3A, NEDD8, MOGAT3, OAZ1, P3H4, RPL7P19, CHRNA7, OBSL1, MTATP6P22, FAM221A, IFT81, ZNF665, CTXN1, CNTFR, STK33, TAP2, RPL5P17, ASB18, CFAP221, FAAP20, UBE2Z, NPHP3, TSPAN11,
ARPIN, DZANK1, TTC3, CCDC177, FLII, SPATA33, EIF4G1, DENND6B, PAX6, ZBTB8A, GAREM2, RAD23B, SLC26A8, DPYSL5, UBXN2A, ZNF774, SMARCD2, RAB1B, GNRHR2, INGX, EGFL8, CCDC30, SLC4A5, HNRNPF, RPSAP47,
OR7D2, RCN2, ZNF385C, WTIP, ATXN7L3, SLC6A6, ATP1B2, NPFFR1, RGMA, EHBP1L1, MSN, OTX1, RIC8B, KCTD19, EFR3B, RPL21P135, MORN3, ALDH7A1, SP1, BAZ2B, DENND2A, TPM3, MYH9, CFAP92, SFXN5,
NOS2P3, ZNF785, RPS10P16, IPO5P1, ZNF431, PTBP3, FN3K, DCHS1, DRAXIN, DENND1A, ID4, CEP89, FER1L5, GALNT16, PCDHGA6, MCF2L2, RPL17P20, PDZD7, PAAF1, LRRC37A5P, APH1A, PDCD6IPP2, MBD2, RPS3AP5, ZNF99,
ADAMTS7P4, ELF4, LRRC36, RPL36AP10, LASP1, TMEM67, TMPRSS7, GATAD1, NMTRS-TGA3-1, IGHD1-1, IGHD1-14, IGHD1-20, IGHD1-26, IGHD1-7, IGHD1OR15-1A, IGHD1OR15-1B, IGHD2-21, IGHD4-11, IGHD4-17, IGHD4-23, IGHD4-4, IGHD4OR15-4A, IGHD4OR15-4B, IGHD5-12, IGHD5-18
